Gene list: MicroRNAs in Cardiomyocyte Hypertrophy(Mus musculus)
Species: Mus musculus (genes given as human orthologs)
Database: Harmonizome dataset WikiPathways Pathways 2014
Link: http://www.wikipathways.org/instance/WP1560_r70037
Set type: pathway

Genes (80):
- AGT (angiotensinogen)
- AKT1 (AKT serine/threonine kinase 1)
- AKT2 (AKT serine/threonine kinase 2)
- CAMK2D (calcium/calmodulin dependent protein kinase II delta)
- CDK7 (cyclin dependent kinase 7)
- CDK9 (cyclin dependent kinase 9)
- CHUK (component of inhibitor of nuclear factor kappa B kinase complex)
- CISH (cytokine inducible SH2 containing protein)
- CTF1 (cardiotrophin 1)
- CTNNB1 (catenin beta 1)
- DVL1 (dishevelled segment polarity protein 1)
- EDN1 (endothelin 1)
- EGF (epidermal growth factor)
- EIF2B5 (eukaryotic translation initiation factor 2B subunit epsilon)
- FGF2 (fibroblast growth factor 2)
- FGFR2 (fibroblast growth factor receptor 2)
- FZD1 (frizzled class receptor 1)
- FZD2 (frizzled class receptor 2)
- GATA4 (GATA binding protein 4)
- GSK3B (glycogen synthase kinase 3 beta)
- HDAC4 (histone deacetylase 4)
- HDAC5 (histone deacetylase 5)
- HDAC7 (histone deacetylase 7)
- HDAC9 (histone deacetylase 9)
- IGF1 (insulin like growth factor 1)
- IGF1R (insulin like growth factor 1 receptor)
- IKBKB (inhibitor of nuclear factor kappa B kinase subunit beta)
- IKBKE (inhibitor of nuclear factor kappa B kinase subunit epsilon)
- IKBKG (inhibitor of nuclear factor kappa B kinase regulatory subunit gamma)
- IL6ST (interleukin 6 cytokine family signal transducer)
- LIF (LIF interleukin 6 family cytokine)
- LRP5 (LDL receptor related protein 5)
- LRP6 (LDL receptor related protein 6)
- MAP2K1 (mitogen-activated protein kinase kinase 1)
- MAP2K2 (mitogen-activated protein kinase kinase 2)
- MAP2K3 (mitogen-activated protein kinase kinase 3)
- MAP2K4 (mitogen-activated protein kinase kinase 4)
- MAP2K5 (mitogen-activated protein kinase kinase 5)
- MAP2K6 (mitogen-activated protein kinase kinase 6)
- MAP2K7 (mitogen-activated protein kinase kinase 7)
- MAP3K14 (mitogen-activated protein kinase kinase kinase 14)
- MAPK1 (mitogen-activated protein kinase 1)
- MAPK14 (mitogen-activated protein kinase 14)
- MAPK3 (mitogen-activated protein kinase 3)
- MAPK4 (mitogen-activated protein kinase 4)
- MAPK7 (mitogen-activated protein kinase 7)
- MAPK8 (mitogen-activated protein kinase 8)
- MTOR (mechanistic target of rapamycin kinase)
- MYEF2 (myelin expression factor 2)
- MYLK (myosin light chain kinase)
- MYLK3 (myosin light chain kinase 3)
- NFATC4 (nuclear factor of activated T cells 4)
- NFKB1 (nuclear factor kappa B subunit 1)
- NPPA (natriuretic peptide A)
- PDPK1 (3-phosphoinositide dependent protein kinase 1)
- PIK3CA (phosphatidylinositol-4,5-bisphosphate 3-kinase catalytic subunit alpha)
- PIK3CB (phosphatidylinositol-4,5-bisphosphate 3-kinase catalytic subunit beta)
- PIK3CD (phosphatidylinositol-4,5-bisphosphate 3-kinase catalytic subunit delta)
- PIK3CG (phosphatidylinositol-4,5-bisphosphate 3-kinase catalytic subunit gamma)
- PIK3R1 (phosphoinositide-3-kinase regulatory subunit 1)
- PIK3R2 (phosphoinositide-3-kinase regulatory subunit 2)
- PIK3R3 (phosphoinositide-3-kinase regulatory subunit 3)
- PLCB2 (phospholipase C beta 2)
- PPP3CA (protein phosphatase 3 catalytic subunit alpha)
- PPP3CB (protein phosphatase 3 catalytic subunit beta)
- PRKCB (protein kinase C beta)
- PRKG1 (protein kinase cGMP-dependent 1)
- RAC1 (Rac family small GTPase 1)
- RAF1 (Raf-1 proto-oncogene, serine/threonine kinase)
- RCAN1 (regulator of calcineurin 1)
- RHOA (ras homolog family member A)
- ROCK1 (Rho associated coiled-coil containing protein kinase 1)
- ROCK2 (Rho associated coiled-coil containing protein kinase 2)
- STAT3 (signal transducer and activator of transcription 3)
- TAB1 (TGF-beta activated kinase 1 (MAP3K7) binding protein 1)
- TGFB1 (transforming growth factor beta 1)
- TNF (tumor necrosis factor)
- VMP1 (vacuole membrane protein 1)
- WNT3A (Wnt family member 3A)
- WNT5A (Wnt family member 5A)
